Structure: ABalaaaarra
Species: Caenorhabditis elegans
Database: WormBase anatomy annotations
Description: embryonic cell
Identifier: WBbt:0006224
Parent terms: is a apoptotic cell; is a embryonic cell

Genes expressed here (3):
- egl-18 (Putative transcription factor egl-18): WBPaper00004833
- elt-6 (Transcription factor elt-6): WBPaper00004833
- hcp-3 (Histone H3-like centromeric protein hcp-3): uncertain, WBPaper00005281
